Organism: Mus musculus
Source: RegNetwork

Targets (16):
Mis18bp1, Itgb3bp, Npm1, Knl1, Rbbp7, Cenpa, Cenpo, Cenpk, Cenpi, Ruvbl1, Cenpp, Rbbp4, Cenpn, Slc9b2, Cenpu, Cenph

Regulator: Rsf1 (remodeling and spacing factor 1)
